Gene set: Alendronate
Species: Homo sapiens
Database: Harmonizome dataset CTD Gene-Chemical Interactions
Link: http://ctdbase.org/detail.go?type=chem&acc=D019386
Set type: chemical
Association: gene-chemical associations by manual literature curation
Measurement: association by literature curation

Genes (9):
- CASP9 (caspase 9)
- HRAS (HRas proto-oncogene, GTPase)
- RAP1A (RAP1A, member of RAS oncogene family)
- TGFB1 (transforming growth factor beta 1)
- STK4 (serine/threonine kinase 4)
- IL1B (interleukin 1 beta)
- MMP2 (matrix metallopeptidase 2)
- FDPS (farnesyl diphosphate synthase)
- VDR (vitamin D receptor)
